microRNA set: Thyroid Neoplasms
Species: Homo sapiens
Database: miEAA, MNDR precursor

microRNAs (12):
hsa-mir-1972-1 hsa-mir-509-1 hsa-mir-664a hsa-mir-124-2 hsa-mir-486-1 hsa-mir-1184-1 hsa-mir-451a hsa-mir-663a hsa-mir-371a hsa-mir-151a hsa-mir-124-3 hsa-mir-203a
